# PMC10330983-ab-22-0432-Supplementary-Table-9.pdf-170-GLI2 GLI2

Organism: Homo sapiens
Source: Enrichr library Rummagene transcription factors
Set type: gene sets mined from supplementary tables of open-access papers
Resource: https://rummagene.com/

Genes (10):
GLI2 GLRA2 GLRA3 GP6 GPC4 GPC5 GPR132 GRAMD1B GREB1 GRHL2

Study: PMC10330983
